MERTK (Homo sapiens): relations recorded in curated interaction databases

MERTK interacts with ACSL3 (IntAct/BioGRID) [PMID 35384245]; AHSA1 (IntAct/BioGRID) [PMID 35384245]; ALB (IntAct/BioGRID) [PMID 35384245]; APRT (IntAct/BioGRID) [PMID 35384245]; ARHGEF2 (IntAct/BioGRID) [PMID 35384245]; AXL (IntAct/BioGRID) [PMID 35384245]; BANF1 (IntAct/BioGRID) [PMID 35384245]; BAZ1B (IntAct/BioGRID) [PMID 35384245]; BCLAF1 (HPRD) [PMID 16055720]; BMPR2 (HPRD) [PMID 15188402]; BPY2 (HPRD) [PMID 14627543]; BPY2B (HPRD) [PMID 14627543]; BPY2C (HPRD) [PMID 14627543]; BTRC (BioGRID) [PMID 36736316]; CALM1 (BioGRID) [PMID 35384245]; CALM2 (IntAct/BioGRID) [PMID 35384245]; CALM3 (BioGRID) [PMID 35384245]; CALR (IntAct/BioGRID) [PMID 35384245]; CBX5 (IntAct/BioGRID) [PMID 35384245]; CCDC86 (IntAct/BioGRID) [PMID 35384245]; CDC37 (IntAct/BioGRID) [PMID 35384245]; CHTOP (IntAct/BioGRID) [PMID 35384245]; CNBP (IntAct/BioGRID) [PMID 35384245]; DDX19A (IntAct/BioGRID) [PMID 35384245]; DDX27 (IntAct/BioGRID) [PMID 35384245].
MERTK interacts with DNAJC9 (IntAct/BioGRID) [PMID 35384245]; DPM1 (IntAct/BioGRID) [PMID 35384245]; DSCAM (IntAct) [PMID 35914814]; EIF2S1 (IntAct/BioGRID) [PMID 35384245]; EIF2S3 (IntAct/BioGRID) [PMID 35384245]; EMD (IntAct/BioGRID) [PMID 35384245]; EPPK1 (IntAct/BioGRID) [PMID 35384245]; ERBB2 (BioGRID) [PMID 30898150]; FBXO2 (BioGRID) [PMID 33961781]; FBXW11 (BioGRID) [PMID 36736316]; FTSJ3 (IntAct/BioGRID) [PMID 35384245]; GARS1 (IntAct/BioGRID) [PMID 35384245]; GAS6 (BioGRID/HPRD) [PMID 8939948]; GDI2 (IntAct/BioGRID) [PMID 35384245]; GLO1 (IntAct/BioGRID) [PMID 35384245]; GPI (IntAct/BioGRID) [PMID 35384245]; GRB2 (HPRD) [PMID 9891051]; GRWD1 (IntAct/BioGRID) [PMID 35384245]; HBA1 (IntAct/BioGRID) [PMID 35384245]; HBA2 (IntAct/BioGRID) [PMID 35384245]; HBD (IntAct/BioGRID) [PMID 35384245]; HDAC4 (HPRD) [PMID 15964851]; HNRNPA3 (IntAct/BioGRID) [PMID 35384245]; HNRNPUL2 (IntAct/BioGRID) [PMID 35384245]; HSD17B12 (IntAct/BioGRID) [PMID 35384245].
MERTK interacts with HSD17B4 (IntAct/BioGRID) [PMID 35384245]; HSP90AA1 (BioGRID) [PMID 22939624]; HSP90AB1 (IntAct) [PMID 22939624]; HSPA1A (BioGRID) [PMID 35384245]; HSPA1B (BioGRID) [PMID 35384245]; HSPA7 (BioGRID) [PMID 35384245]; HSPB2 (IntAct) [PMID 31585087]; HYOU1 (IntAct/BioGRID) [PMID 35384245]; IKBKG (IntAct/BioGRID) [PMID 20098747]; IMMT (IntAct/BioGRID) [PMID 35384245]; IPO4 (IntAct/BioGRID) [PMID 35384245]; ITGA9 (IntAct) [PMID 31585087]; KARS1 (IntAct/BioGRID) [PMID 35384245]; KCNE3 (BioGRID) [PMID 33961781]; KRI1 (IntAct/BioGRID) [PMID 35384245]; LANCL1 (IntAct/BioGRID) [PMID 35384245]; LCOR (IntAct) [PMID 35914814]; LGALS1 (BioGRID) [PMID 33961781]; LMO4 (BIND/HPRD) [PMID 15231748]; LRPPRC (HPRD) [PMID 11827465]; MACROH2A1 (IntAct/BioGRID) [PMID 35384245]; MACROH2A2 (IntAct/BioGRID) [PMID 35384245]; MDN1 (IntAct/BioGRID) [PMID 35384245]; MRPS22 (IntAct/BioGRID) [PMID 35384245]; MRTO4 (IntAct/BioGRID) [PMID 35384245].
MERTK interacts with NAMPT (IntAct/BioGRID) [PMID 35384245]; NAT10 (IntAct/BioGRID) [PMID 35384245]; NDUFA4 (IntAct/BioGRID) [PMID 35384245]; NEDD4L (BioGRID) [PMID 19953087]; NIFK (IntAct/BioGRID) [PMID 35384245]; NSUN2 (IntAct/BioGRID) [PMID 35384245]; NTPCR (IntAct/BioGRID) [PMID 35384245]; NUP155 (IntAct/BioGRID) [PMID 35384245]; NUP205 (IntAct/BioGRID) [PMID 35384245]; NUP93 (IntAct/BioGRID) [PMID 35384245]; PARK7 (IntAct/BioGRID) [PMID 35384245]; PARP1 (IntAct/BioGRID) [PMID 35384245]; PDIA4 (IntAct/BioGRID) [PMID 35384245]; PEBP1 (IntAct/BioGRID) [PMID 35384245]; PIN1 (HPRD) [PMID 16055720]; PKM (IntAct) [PMID 24606918]; PPAN (IntAct/BioGRID) [PMID 35384245]; PRKDC (IntAct/BioGRID) [PMID 35384245]; RALY (IntAct/BioGRID) [PMID 35384245]; RASSF1 (BioGRID/HPRD) [PMID 15205320, 36736316]; RASSF3 (BioGRID) [PMID 36736316]; RBM14 (IntAct/BioGRID) [PMID 35384245]; RBM15 (IntAct/BioGRID) [PMID 35384245]; RBM28 (IntAct/BioGRID) [PMID 35384245]; RIGI (BioGRID) [PMID 32513696].
MERTK interacts with RPF2 (IntAct/BioGRID) [PMID 35384245]; RPL26L1 (BioGRID) [PMID 35384245]; RRS1 (IntAct/BioGRID) [PMID 35384245]; S100A8 (IntAct/BioGRID) [PMID 35384245]; SAFB (IntAct/BioGRID) [PMID 35384245]; SAV1 (BioGRID) [PMID 36736316]; SERPINH1 (IntAct/BioGRID) [PMID 35384245]; SFXN1 (IntAct/BioGRID) [PMID 35384245]; SKI (BioGRID) [PMID 25670202]; SLC2A4 (HPRD) [PMID 16396496]; SMC3 (IntAct/BioGRID) [PMID 35384245]; SON (IntAct/BioGRID) [PMID 35384245]; SRPRA (IntAct/BioGRID) [PMID 35384245]; SRPRB (IntAct/BioGRID) [PMID 35384245]; SRRM1 (HPRD) [PMID 16055720]; SRRM2 (HPRD) [PMID 16055720]; SSRP1 (IntAct/BioGRID) [PMID 35384245]; STOML2 (IntAct/BioGRID) [PMID 35384245]; SUMO2 (IntAct/BioGRID) [PMID 35384245]; SUPT16H (IntAct/BioGRID) [PMID 35384245]; THRAP3 (HPRD) [PMID 16055720]; TIMM44 (IntAct/BioGRID) [PMID 35384245]; TNIP2 (BioGRID) [PMID 27609421]; TNK2 (BioGRID/HPRD) [PMID 16288044]; TOMM22 (IntAct/BioGRID) [PMID 35384245].
MERTK interacts with TOP2A (IntAct/BioGRID) [PMID 35384245]; TRA2A (IntAct/BioGRID) [PMID 35384245]; UBE2N (IntAct/BioGRID) [PMID 35384245]; UCHL1 (IntAct/BioGRID) [PMID 35384245]; UHRF1 (IntAct/BioGRID) [PMID 35384245]; USP9X (IntAct/BioGRID) [PMID 35384245]; VAV1 (HPRD) [PMID 12920122]; YTHDF1 (IntAct/BioGRID) [PMID 35384245]; YTHDF2 (IntAct/BioGRID) [PMID 35384245]; YTHDF3 (IntAct/BioGRID) [PMID 35384245]; YWHAB (BioGRID) [PMID 36736316]; YWHAE (BioGRID) [PMID 36736316]; YWHAQ (BioGRID) [PMID 36736316]; ZFP14 (IntAct/BioGRID) [PMID 35384245]; ZNF326 (IntAct/BioGRID) [PMID 35384245]; ZPBP (HPRD) [PMID 16055720].